Phenotype: abnormal pterygoid muscle morphology
Species: Mus musculus
Database: Mouse Genome Informatics, Mammalian Phenotype annotations of single-gene genotypes
Description: any structural anomaly of the muscles descending from the sphenoid bone to the lower jaw including the internal, or medial, pterygoid muscle and external, or lateral, pterygoid muscle; the action of the former is closing the jaws and that of the latter is opening the jaws, protruding the mandible, and moving the mandible from side to side
Identifier: MP:0004237
Parent terms: is a abnormal masticatory muscle morphology
Child terms with annotated genes: absent pterygoid muscle (1)

Genes whose perturbation gives this phenotype (1):
- Dlx5 (distal-less homeobox 5): Dlx5<tm1Jlr>/Dlx5<tm1Jlr> PMID:10433912

Further genes annotated to more specific terms (1):
- Tbx1 (T-box 1)
